GO0008233 peptidase activity
Rattus norvegicus, miEAA, miRWalk GO mature

microRNAs (8):
- rno-miR-125a-5p
- rno-miR-132-3p
- rno-miR-133a-3p
- rno-miR-290
- rno-miR-292-5p
- rno-miR-29b-3p
- rno-miR-338-3p
- rno-miR-664-3p
